# GO0051721 protein phosphatase 2a binding

Organism: Mus musculus
Source: miEAA, miRWalk GO mature

microRNAs (26):
mmu-miR-210-3p mmu-miR-541-5p mmu-miR-136-5p mmu-miR-139-5p mmu-miR-16-5p mmu-miR-19b-3p mmu-miR-449a-5p mmu-miR-34c-5p mmu-miR-301b-3p mmu-miR-486a-5p mmu-miR-181a-1-3p mmu-miR-324-3p mmu-miR-340-5p mmu-miR-26a-5p mmu-miR-503-5p mmu-miR-15a-5p mmu-miR-497a-5p mmu-miR-7b-5p mmu-miR-30e-5p mmu-miR-223-3p mmu-miR-34a-5p mmu-let-7b-5p mmu-miR-451a mmu-miR-181a-5p mmu-miR-195a-5p
mmu-miR-149-5p
